Organism: Caenorhabditis elegans
Source: Alliance of Genome Resources curated wild-type expression

Genes expressed here (1):
- cyp-33E2 (CYtochrome P450 family): (Nematoda Life Stage, in situ reporter) PMID:21309752

Structure: mc1DR
Pharyngeal marginal cell
Identifier: WBbt:0004300
Parent terms: is a mc1
